# Convex nasal ridge

Organism: Homo sapiens
Source: DisGeNET, all sources
Class: Finding

Score 0.1 to 0.3 (69):
APC, ASPH, ATP7A, ATR, RUNX2, CENPE, COL1A1, COL1A2, COL3A1, CREBBP, CTBP1, DNA2, EP300, ERCC2, ERCC4, ERF, FBN2, FGFR3, FGFR2, LETM1, LMNA, LRP4, MEIS2, NBN, PCNT,
PEPD, PEX1, POLD1, RBBP8, RMRP, TBCE, THRB, TWIST1, WHCR, NSD2, WRN, XRCC4, BANF1, BRSK2, ZMPSTE24, TRAIP, RNASEH2A, PLK4, CPLX1, SRCAP, POLR3A, CEP152, SATB2, GRIP1, COG4,
SLC25A24, DONSON, MBTPS2, FGFRL1, PPP2R3C, CPAP, KLHL7, SRD5A3, ALG9, EHMT1, NHEJ1, ASXL3, SLC2A10, ATRIP, C12orf57, VPS13B, ASXL1, UBR1, PTF1A

UMLS: C0240538
